Organism: Mus musculus
Source: TransmiR v3, ChIP-seq

Level 1: binding at a predicted promoter (20):
- mmu-mir-6978
- mmu-mir-6956
- mmu-mir-5620
- mmu-mir-486a
- mmu-mir-3069
- mmu-mir-5104b
- mmu-mir-7087
- mmu-mir-3968
- mmu-mir-12182
- mmu-mir-483
- mmu-mir-6236
- mmu-mir-7039
- mmu-mir-6353
- mmu-mir-7671
- mmu-mir-7212
- mmu-mir-3964
- mmu-mir-12185
- mmu-mir-28a
- mmu-mir-101c
- mmu-mir-218-1

Level 2: binding at a promoter supported by high-throughput data (4):
mmu-mir-6996 mmu-mir-122 mmu-mir-7028 mmu-mir-6972

Transcription factor: Bcl6 (B cell leukemia/lymphoma 6)
